Organism: Homo sapiens
Source: Harmonizome dataset GO Biological Process Annotations 2023
Set type: biological process
Association: gene-biological process associations from curated gene annotations
Measurement: association by literature curation

Genes (7):
ADI1, APIP, BHMT, BHMT2, ENOPH1, MRI1, MTAP

Gene list: L-methionine salvage
Any process that generates L-methionine from derivatives of it, without de novo synthesis. (Gene Ontology, GO_0071267)
Link: http://amigo.geneontology.org/amigo/term/GO_0071267
